Organism: Mus musculus
Source: Alliance of Genome Resources disease annotations
Evidence codes: IEA electronic annotation

Associated genes (1):
- Ift140 (intraflagellar transport 140): implicated via orthology, IEA based on IFT140 (Hsa)

Disease: retinitis pigmentosa 80
A retinitis pigmentosa that has material basis in homozygous or compound heterozygous mutation in the IFT140 gene on chromosome 16p13.
Identifier: DOID:0061111
Synonyms: RETINAL CILIOPATHY DUE TO MUTATION IN THE RETINITIS PIGMENTOSA-1 GENE; RP80
Parent terms: is a autosomal recessive disease; is a retinitis pigmentosa
